Organism: Homo sapiens
Source: Enrichr library Rummagene signatures
Set type: gene sets mined from supplementary tables of open-access papers
Resource: https://rummagene.com/

Labelled down (25):
- ABCB6 (ATP binding cassette subfamily B member 6 (LAN blood group))
- ACOX1 (acyl-CoA oxidase 1)
- AR (androgen receptor)
- CTNNB1 (catenin beta 1)
- FECH (ferrochelatase)
- FGF19 (fibroblast growth factor 19)
- FST (follistatin)
- FZR1 (fizzy and cell division cycle 20 related 1)
- GPD1 (glycerol-3-phosphate dehydrogenase 1)
- HDAC1 (histone deacetylase 1)
- HNF1B (HNF1 homeobox B)
- NFE2L2 (NFE2 like bZIP transcription factor 2)
- NR1I2 (nuclear receptor subfamily 1 group I member 2)
- NR1I3 (nuclear receptor subfamily 1 group I member 3)
- POR (cytochrome p450 oxidoreductase)
- PPARA (peroxisome proliferator activated receptor alpha)
- PPARG (peroxisome proliferator activated receptor gamma)
- PSEN1 (presenilin 1)
- RORA (RAR related orphan receptor A)
- RORC (RAR related orphan receptor C)
- SLC25A13 (solute carrier family 25 member 13)
- SLC5A5 (solute carrier family 5 member 5)
- SMARCB1 (SWI/SNF related BAF chromatin remodeling complex subunit B1)
- ST8SIA1 (ST8 alpha-N-acetyl-neuraminide alpha-2,8-sialyltransferase 1)
- STAT5B (signal transducer and activator of transcription 5B)

Gene set: PMC7263639-pgen.1008796.s012.xlsx-S4B Table Male-biased down-S4B Table Male-biased Down
Study: PMC7263639
